GO term: negative regulation of cell cycle G1/S phase transition
Species: Mus musculus
Database: Gene Ontology annotations
Description: Any signaling pathway that decreases or inhibits the activity of a cell cycle cyclin-dependent protein kinase to modulate the switch from G1 phase to S phase of the cell cycle.
Identifier: GO:1902807
Synonyms: down regulation of cell cycle G1/S phase transition; down-regulation of cell cycle G1/S phase transition; downregulation of cell cycle G1/S phase transition
Parent terms: is a negative regulation of cell cycle phase transition; is a regulation of cell cycle G1/S phase transition
Regulates: negatively regulates cell cycle G1/S phase transition
Child terms with annotated genes: negative regulation of G1/S transition of mitotic cell cycle (62)
Aspect: biological process
Evidence codes: IDA direct assay; IEA electronic annotation; ISO sequence orthology; ISS sequence or structural similarity; NAS non-traceable author statement

Genes annotated directly (10):
- Apbb1 (amyloid beta precursor protein binding family B member 1): involved in, ISS (occurs in fibroblast; occurs in adrenal medulla chromaffin cell); ISO
- Apc (APC, WNT signaling pathway regulator): involved in, ISS; ISO
- Cdkn2b (cyclin dependent kinase inhibitor 2B): involved in, ISO
- Cdkn2d (cyclin dependent kinase inhibitor 2D): acts upstream of or within, IDA PMID:7739547 | involved in, IEA
- Gas1 (growth arrest specific 1): involved in, NAS PMID:11955608
- Gpr15lg (G protein coupled receptor 15 ligand): involved in, IEA; ISO
- Men1 (multiple endocrine neoplasia 1): involved in, ISO
- Pten (phosphatase and tensin homolog): involved in, ISO
- Sox2 (SRY (sex determining region Y)-box 2): involved in, ISO; IEA
- Susd2 (sushi domain containing 2): involved in, IEA; ISO

Further genes annotated to more specific terms (58):
Acvr1, Cdkn1b, Rps27l, Fhl1, Haspin, Dcun1d3, Rbl2, Cdc73, Fbxo7, Bcl2, Brd7, Ppp2r3d, Dgkz, Cdkn1a, Ccl2, Gjc2, Zfp655, Fbxo31, Inhba, Cdk2ap2, Trex1, Plk3, Zc3h12d, Myo16, Klf4,
Ctdsp2, Dact1, Cdkn1c, Prmt2, Pkd2, Rfwd3, Ccnd1, Muc1, E2f7, Mir26b, Wac, Gigyf2, Ctdspl, Fam107a, Ctdsp1, Sde2, Cacnb4, Rbl1, Mir26a-2, Rpa2, Mir26a-1, Triap1, Crlf3, Prkdc, Btn2a2,
Kank2, Trp53, Jade1, Slfn1, Dlg1, Gpnmb, Rb1, Ezh2
